Organism: Homo sapiens
Source: Harmonizome dataset GeneSigDB Published Gene Signatures
Set type: PubMedID
Association: gene-PubMedID associations by PubMedID of publication reporting gene signature
Measurement: association by data aggregation

Genes (52):
MAP3K8, GRK6, LYN, LCK, GRK3, WEE1, STK10, NEK8, UHMK1, PIM2, NEK3, MAP2K4, TLK1, CDKL1, CDK13, BMPR2, JAK3, CDK12, MAP3K1, BLK, MAP3K14, CLK4, ROR1, FGR, PASK,
SYK, SKAP1, STK17A, STK4, CSNK1G3, CAMK2D, CSK, TYK2, CDK10, JAK1, MINK1, CLK2, STK25, CASK, MAP4K1, RIPK3, SRPK2, MAP3K2, MAP3K9, DYRK4, JAK2, RPS6KA3, DYRK1B, PRKD3, CDK14,
PDPK1, PRKCB

Set: 20036005-Table3
Study: PMID:20036005
Link: http://genesigdb.org/genesigdb/signaturedetail.jsp?signatureId=20036005-Table3
